# PMC6710056-aging-11-102139-s006.xlsx-up Methy Gene Info-Gene

Organism: Homo sapiens
Source: Enrichr library Rummagene signatures
Set type: gene sets mined from supplementary tables of open-access papers
Resource: https://rummagene.com/

Labelled up (245):
AARS1, ABCA3, ACTG1, ADAMTSL4, ADARB2, ADCY5, ADK, ADPGK, AGPAT3, AIFM3, AK5, AKT1, ANG, ANKH, ANO8, APC2, ARFGEF3, ARID4A, ARPC1B, ARSB, ASPDH, ATP2C2, ATP8A1, B3GALT2, BCAT1,
BLTP1, BMP8A, BMP8B, CA3, CALD1, CCDC50, CCNDBP1, CD40, CDC42BPB, CDK17, CENPK, CES4A, CFAP65, CHAD, CHGA, CNOT6, COL6A2, COL8A1, COPZ1, CORO1C, COXFA4L2, CRTAC1, CTSZ, DGUOK, DKK1,
DLG2, DNAI4, DPYSL3, DRD5, DSE, DUSP26, E2F8, EDRF1, EFEMP2, EID3, ELAVL3, EMILIN2, ERH, EVC2, EVX2, EXOC3L1, EXOC3L2, EXT2, EYA2, F2R, FAM131B, FAM131C, FAM50B, FANCD2OS, FBRSL1,
FBXO4, FEZF2, FIGLA, FLRT1, FOXD3, FSTL1, FTO, GATA4, GFRA1, GRIN2C, GSC, H1-5, H2AC4, H2AC7, H2AC8, H2AZ2, H3C13, H3C14, H3C15, H4C1, H4C11, H4C12, H4C13, H4C14, H4C15,
H4C16, H4C2, H4C3, H4C4, H4C5, H4C6, H4C8, H4C9, HCN2, HMOX2, HOXB5, HOXB6, HOXC11, HOXC13, HOXC5, HOXC6, HOXC9, HS3ST4, IGIP, ITGB5, KBTBD11, KDELR1, KIF1A, KLHL2, KLHL26,
KLK13, LDB1, LHX9, LRRC24, LRRC4B, LRRC8B, LY6H, MACO1, MAP3K1, MARK2, MAST3, MDFI, METTL4, MGAT2, MOB1A, MRPL30, MRPL36, MTERF1, MTHFS, MYOM1, NCK1, NCOA7, NECAB1, NEUROG1, NGLY1,
NLGN2, NOP10, NPNT, NTSR2, NUP35, ORMDL1, PABPC5, PAQR5, PATJ, PCDHA3, PCDHA6, PCDHA7, PCDHA8, PCDHA9, PCDHB7, PCDHGA3, PCDHGA4, PCDHGA7, PCDHGB1, PCDHGB4, PCDHGB5, PCDHGB6, PDE1A, PENK, PGGT1B,
PHACTR3, PITX1, PLA2G12B, PLCG2, PLIN5, PLK4, PLPP7, PPFIA2, PPIL1, PRDM2, RASAL1, RBM12, RIN3, RNF135, RPA2, RPL35A, RPS6KL1, RRP36, RTN4, RUFY3, S100A1, S1PR3, SDHA, SEC61A2, SELENOM,
SHISA7, SIAH1, SLC17A7, SLC2A2, SLC40A1, SNCA, SND1, SNRPF, SOCS2, SPTB, SRA1, STXBP6, SYT11, SYT15, SYT15B, TACR1, TAPBP, TBL2, TCN2, TEKT3, TFDP1, TFDP3, TGIF2, TICAM2, TLX1,
TMEFF2, TMEM216, TMEM52, TMEM95, TPD52, TPPP, TRAPPC9, UPP1, USP20, USP39, WTAP, WWP1, XRCC2, YOD1, ZFYVE1, ZFYVE21, ZKSCAN7, ZMYND10, ZNF852, ZSCAN18

Study: PMC6710056
